Phenotype: Short phalanx of the 5th toe
Species: Homo sapiens
Database: Human Phenotype Ontology gene annotations
Description: Developmental hypoplasia of one or more phalanx of little toe.
Identifier: HP:0100368
Synonyms: Hypoplastic/small phalanges of the 5th toe; Short little toe bone; Short phalanx of the fifth toe; Short pinkie toe bone; Short pinky toe bone
Parent terms: is a Aplasia/Hypoplasia of the 5th toe; is a Aplasia/Hypoplasia of the phalanges of the 5th toe; is a Hypoplasia of the phalanges of the toes
Child terms with annotated genes: Short distal phalanx of the 5th toe (1); Short middle phalanx of the 5th toe (1)

Genes with this phenotype in their diseases (1):
- SMARCA4 (SWI/SNF related BAF chromatin remodeling complex subunit ATPase 4): intellectual disability, autosomal dominant 16 (OMIM:614609, 12/12)

Further genes annotated to more specific terms (2):
- ARID1B (AT-rich interaction domain 1B)
- NOG (noggin)
